Organism: Danio rerio
Source: ZFIN single-gene phenotypes, by affected structure or process
Aspect: biological process

Genes whose perturbation gives this phenotype (2):
- amh (anti-Mullerian hormone): (process quality) amh<ihb398/ihb398> (AB) ZDB-PUB-170913-7; (process quality) amh<ihb397/ihb397> (AB) ZDB-PUB-170913-7
- rad51 (RAD51 recombinase): (process quality) rad51<sa23805/sa23805> ZDB-PUB-170518-5

Further genes annotated to more specific terms (39):
- unm_t31370
- epg5 (ectopic P-granules 5 autophagy tethering factor)
- unm_t31367
- prmt5 (protein arginine methyltransferase 5)
- egfra (epidermal growth factor receptor a (erythroblastic leukemia viral (v-erb-b) oncogene homolog, avian))
- cyp11c1 (cytochrome P450, family 11, subfamily C, polypeptide 1)
- meioc (meiosis specific with coiled-coil domain)
- pex2 (peroxisomal biogenesis factor 2)
- unm_t31296
- unm_t31371
- dnd1 (DND microRNA-mediated repression inhibitor 1)
- sox3 (SRY-box transcription factor 3)
- dmrt1 (doublesex and mab-3 related transcription factor 1)
- unm_t31368
- star (steroidogenic acute regulatory protein)
- unm_t31445
- parn (poly(A)-specific ribonuclease (deadenylation nuclease))
- ar (androgen receptor)
- foxp3a (forkhead box P3a)
- fdx1b (ferredoxin 1b)
- bmpr2b (bone morphogenetic protein receptor type 2b)
- unm_t31532
- unm_t31449
- fshb (follicle stimulating hormone subunit beta)
- unm_t30421
- gdf9
- brca2 (BRCA2 DNA repair associated)
- unm_t31448
- unm_t31531
- fshr (follicle stimulating hormone receptor)
- cyp19a1a (cytochrome P450 family 19 subfamily A member 1a)
- unm_t31559
- bmp15 (bone morphogenetic protein 15)
- gh1 (growth hormone 1)
- figla (folliculogenesis specific bHLH transcription factor)
- pgr (progesterone receptor)
- cyp11a1.2 (cytochrome P450 family 11 subfamily A member 1, tandem duplicate 2)
- pgrmc1 (progesterone receptor membrane component 1)
- unm_t31530

Phenotype: sex differentiation
The establishment of the sex of an organism by physical differentiation.
Identifier: GO:0007548
Parent terms: is a developmental process involved in reproduction
Child terms with annotated genes: development of animal secondary sexual characteristics (2); development of primary sexual characteristics (39); female sex differentiation (22); male sex differentiation (9)
